# erythrocyte homeostasis

Organism: Homo sapiens
Source: Harmonizome dataset GO Biological Process Annotations 2015
Set type: biological process

Any process of regulating the production and elimination of erythrocytes within an organism. (Gene Ontology, GO_0034101)

Genes (7):
HMOX1, PRDX1, AXL, IREB2, HOXB6, RPS24, RPS17

Link: http://amigo.geneontology.org/amigo/term/GO:0034101
